Ubiquitin-dependent degradation of Cyclin D1
Homo sapiens, Harmonizome dataset Reactome Pathways 2014

Link: http://www.reactome.org/PathwayBrowser/#/R-HSA-69229
Set type: pathway

Genes (50):
- CCND1 (cyclin D1)
- CDK4 (cyclin dependent kinase 4)
- PSMA1 (proteasome 20S subunit alpha 1)
- PSMA2 (proteasome 20S subunit alpha 2)
- PSMA3 (proteasome 20S subunit alpha 3)
- PSMA4 (proteasome 20S subunit alpha 4)
- PSMA5 (proteasome 20S subunit alpha 5)
- PSMA6 (proteasome 20S subunit alpha 6)
- PSMA7 (proteasome 20S subunit alpha 7)
- PSMA8 (proteasome 20S subunit alpha 8)
- PSMB1 (proteasome 20S subunit beta 1)
- PSMB10 (proteasome 20S subunit beta 10)
- PSMB11 (proteasome subunit beta 11)
- PSMB2 (proteasome 20S subunit beta 2)
- PSMB3 (proteasome 20S subunit beta 3)
- PSMB4 (proteasome 20S subunit beta 4)
- PSMB5 (proteasome 20S subunit beta 5)
- PSMB6 (proteasome 20S subunit beta 6)
- PSMB7 (proteasome 20S subunit beta 7)
- PSMB8 (proteasome 20S subunit beta 8)
- PSMB9 (proteasome 20S subunit beta 9)
- PSMC1 (proteasome 26S subunit, ATPase 1)
- PSMC2 (proteasome 26S subunit, ATPase 2)
- PSMC3 (proteasome 26S subunit, ATPase 3)
- PSMC4 (proteasome 26S subunit, ATPase 4)
- PSMC5 (proteasome 26S subunit, ATPase 5)
- PSMC6 (proteasome 26S subunit, ATPase 6)
- PSMD1 (proteasome 26S subunit, non-ATPase 1)
- PSMD10 (proteasome 26S subunit, non-ATPase 10)
- PSMD11 (proteasome 26S subunit, non-ATPase 11)
- PSMD12 (proteasome 26S subunit, non-ATPase 12)
- PSMD13 (proteasome 26S subunit, non-ATPase 13)
- PSMD14 (proteasome 26S subunit, non-ATPase 14)
- PSMD2 (proteasome 26S subunit ubiquitin receptor, non-ATPase 2)
- PSMD3 (proteasome 26S subunit, non-ATPase 3)
- PSMD4 (proteasome 26S subunit ubiquitin receptor, non-ATPase 4)
- PSMD5 (proteasome 26S subunit, non-ATPase 5)
- PSMD6 (proteasome 26S subunit, non-ATPase 6)
- PSMD7 (proteasome 26S subunit, non-ATPase 7)
- PSMD8 (proteasome 26S subunit, non-ATPase 8)
- PSMD9 (proteasome 26S subunit, non-ATPase 9)
- PSME1 (proteasome activator subunit 1)
- PSME2 (proteasome activator subunit 2)
- PSME3 (proteasome activator subunit 3)
- PSME4 (proteasome activator subunit 4)
- PSMF1 (proteasome inhibitor subunit 1)
- RPS27A (ribosomal protein S27a)
- UBA52 (ubiquitin A-52 residue ribosomal protein fusion product 1)
- UBB (ubiquitin B)
- UBC (ubiquitin C)
